vitiligo
Homo sapiens, Harmonizome dataset GWASdb SNP-Disease Associations

A disorder consisting of areas of macular depigmentation, commonly on extensor aspects of extremities, on the face or neck, and in skin folds. Age of onset is often in young adulthood and the condition tends to progress gradually with lesions enlarging and extending until a quiescent state is reached. (Experimental Factor Ontology, EFO_0004208)

Link: http://jjwanglab.org/gwasdb/gwasdb2/gwasdb2/go_trait/DOID:12306
Set type: disease
Association: gene-disease associations by manual GWAS curation
Measurement: genetic association by data aggregation from genome-wide association and other genetic association studies

Genes (68):
- SLC44A4 (solute carrier family 44 member 4)
- BTNL2 (butyrophilin like 2)
- LPP (LIM domain containing preferred translocation partner in lipoma)
- TYR (tyrosinase)
- ATXN2 (ataxin 2)
- C1QTNF6 (C1q and TNF related 6)
- RNASET2 (ribonuclease T2)
- RERE (arginine-glutamic acid dipeptide repeats)
- IKZF4 (IKAROS family zinc finger 4)
- IL2RA (interleukin 2 receptor subunit alpha)
- FANCA (FA complementation group A)
- RPGRIP1L (RPGRIP1 like)
- UBASH3A (ubiquitin associated and SH3 domain containing A)
- NOTCH4 (notch receptor 4)
- HLA-DQA1 (major histocompatibility complex, class II, DQ alpha 1)
- TNXB (tenascin XB)
- AGPAT1 (1-acylglycerol-3-phosphate O-acyltransferase 1)
- EGFL8 (EGF like domain multiple 8)
- DDX39B (DExD-box helicase 39B)
- RNF5 (ring finger protein 5)
- SLC1A2 (solute carrier family 1 member 2)
- GTF2H4 (general transcription factor IIH subunit 4)
- CCHCR1 (coiled-coil alpha-helical rod protein 1)
- ATAT1 (alpha tubulin acetyltransferase 1)
- MUCL3 (mucin like 3)
- GZMB (granzyme B)
- POU5F1 (POU class 5 homeobox 1)
- HCG22 (HLA complex group 22)
- PSORS1C3 (psoriasis susceptibility 1 candidate 3)
- TRIM15 (tripartite motif containing 15)
- TRIM31 (tripartite motif containing 31)
- TG (thyroglobulin)
- BACH2 (BACH transcriptional regulator 2)
- CASP7 (caspase 7)
- HERC2 (HECT and RLD domain containing E3 ubiquitin protein ligase 2)
- TRIM26 (tripartite motif containing 26)
- NEU1 (neuraminidase 1)
- FOXP1 (forkhead box P1)
- SMOC2 (SPARC related modular calcium binding 2)
- TICAM1 (TIR domain containing adaptor molecule 1)
- APOE (apolipoprotein E)
- ZMIZ1 (zinc finger MIZ-type containing 1)
- NXPH1 (neurexophilin 1)
- ATP8B1 (ATPase phospholipid transporting 8B1)
- NEK6 (NIMA related kinase 6)
- SH2B3 (SH2B adaptor protein 3)
- ICA1 (islet cell autoantigen 1)
- TOMM40 (translocase of outer mitochondrial membrane 40)
- UBE2E2 (ubiquitin conjugating enzyme E2 E2)
- CNTN4 (contactin 4)
- TNFRSF11A (TNF receptor superfamily member 11a)
- CIB4 (calcium and integrin binding family member 4)
- ST3GAL1 (ST3 beta-galactoside alpha-2,3-sialyltransferase 1)
- SRBD1 (S1 RNA binding domain 1)
- DOK6 (docking protein 6)
- PHLDB2 (pleckstrin homology like domain family B member 2)
- GABRB1 (gamma-aminobutyric acid type A receptor subunit beta1)
- DSC3 (desmocollin 3)
- CLYBL (citramalyl-CoA lyase)
- PRH1-PRR4 (PRH1-PRR4 readthrough)
- SORCS1 (sortilin related VPS10 domain containing receptor 1)
- DOCK4 (dedicator of cytokinesis 4)
- GHSR (growth hormone secretagogue receptor)
- CSMD1 (CUB and Sushi multiple domains 1)
- DIPK1C (divergent protein kinase domain 1C)
- NCS1 (neuronal calcium sensor 1)
- IFIH1 (interferon induced with helicase C domain 1)
- POLR1HASP (POLR1H antisense, pseudogene)
